Organism: Rattus norvegicus
Source: miEAA, GO Annotations indirect mature

microRNAs (12):
- rno-miR-124-3p
- rno-miR-138-5p
- rno-miR-140-5p
- rno-miR-16-5p
- rno-miR-17-5p
- rno-miR-200a-3p
- rno-miR-26b-5p
- rno-miR-322-5p
- rno-miR-34a-5p
- rno-miR-93-5p
- rno-miR-98-5p
- rno-miR-9a-5p

microRNA set: response to leptin (GO:0044321)
